Organism: Canis lupus familiaris
Source: Gene Ontology annotations
Aspect: biological process
Evidence codes: IEA electronic annotation

Genes annotated directly (1):
- TGM2 (transglutaminase 2): involved in, IEA

Further genes annotated to more specific terms (3):
C3 C2 HMGB1

GO term: regulation of apoptotic cell clearance
Any process that modulates the frequency, rate or extent of apoptotic cell clearance.
Identifier: GO:2000425
Synonyms: regulation of apoptotic cell removal; regulation of efferocytosis; regulation of programmed cell clearance
Parent terms: is a regulation of phagocytosis
Regulates: regulates apoptotic cell clearance
Child terms with annotated genes: negative regulation of apoptotic cell clearance (1); positive regulation of apoptotic cell clearance (2)
